Curated Gene Ontology annotations of one organism
Evidence codes: IDA direct assay; IPI physical interaction

iron ion binding (molecular function, GO:0005506)
- Tsp_04041 (Poly-cysteine and histidine-tailed protein): enables, IDA PMID:20967224

protein binding (molecular function, GO:0005515)
- O96871 (Peptidase S1 domain-containing protein): enables, IPI with UniProtKB:P63244 (occurs in cell-cell junction) PMID:38190388

zinc ion binding (molecular function, GO:0008270)
- Tsp_04041: enables, IDA PMID:20967224

extracellular region (cellular component, GO:0005576)
- Tsp_04041: located in, IDA PMID:20967224

Organism: Trichinella spiralis
